Horsepox virus HSPV181 (ankyrin repeats)
Homo sapiens, Enrichr library Virus-Host PPI P-HIPSTer 2020

Set type: human proteins that interact, or are predicted to interact, with a virus or viral protein
Resource: http://phipster.org/

Genes (615):
A6NKZ8, A8MQB9, A8MYG8, ABHD17B, ABLIM2, ABTB1, ABTB2, ABTB3, ACAP1, ACAP2, ACAP3, ACBD6, ACVR1C, AGAP1, AGAP11, AGAP2, AGAP3, AGAP4, AGAP5, AGAP6, AGAP7P, AHCY, AKT1, AKT3, ANK1,
ANK2, ANK3, ANKAR, ANKDD1A, ANKDD1B, ANKEF1, ANKFN1, ANKFY1, ANKHD1, ANKIB1, ANKK1, ANKLE1, ANKLE2, ANKMY1, ANKMY2, ANKRA2, ANKRD1, ANKRD10, ANKRD11, ANKRD12, ANKRD13A, ANKRD13B, ANKRD13C, ANKRD16, ANKRD17,
ANKRD18A, ANKRD18B, ANKRD19P, ANKRD2, ANKRD20A1, ANKRD20A2P, ANKRD20A3P, ANKRD20A4P, ANKRD20A5P, ANKRD20A8P, ANKRD22, ANKRD23, ANKRD24, ANKRD26, ANKRD26P1, ANKRD27, ANKRD28, ANKRD29, ANKRD30A, ANKRD30B, ANKRD30BL, ANKRD31, ANKRD33, ANKRD33B, ANKRD34A,
ANKRD34B, ANKRD34C, ANKRD35, ANKRD36, ANKRD36B, ANKRD36C, ANKRD37, ANKRD39, ANKRD40, ANKRD42, ANKRD44, ANKRD45, ANKRD46, ANKRD49, ANKRD50, ANKRD52, ANKRD53, ANKRD54, ANKRD55, ANKRD6, ANKRD60, ANKRD61, ANKRD62, ANKRD63, ANKRD65,
ANKRD66, ANKRD7, ANKRD9, ANKS1A, ANKS1B, ANKS3, ANKS4B, ANKS6, ANKZF1, APP, ARHGEF28, ASAP1, ASAP2, ASAP3, ASB1, ASB10, ASB11, ASB12, ASB13, ASB14, ASB15, ASB16, ASB18, ASB2, ASB3,
ASB4, ASB5, ASB6, ASB7, ASB8, ASB9, ASPG, ASZ1, AURKA, AURKC, BAG3, BANK1, BARD1, BCL3, BCL6, BCOR, BCORL1, BRCA1, BRSK1, BUB1B, CADM2, CAMK1, CAMK1D, CAMKK1, CAMKV,
CAMTA1, CAMTA2, CAPZA1, CAPZA2, CASKIN1, CASKIN2, CASP1, CASP10, CASP12, CASP14, CASP2, CASP3, CASP4, CASP5, CASP7, CASP8, CASP9, CBL, CCDC144A, CCDC144BP, CCDC144CP, CCDC87, CDC42BPG, CDK1, CDK10,
CDK11A, CDK11B, CDK15, CDK17, CDK2, CDK20, CDK3, CDK4, CDK5, CDK6, CDK9, CDKL1, CDKL3, CDKL4, CDKN2A, CDKN2B, CDKN2C, CDKN2D, CHEK1, CHEK2, CHFR, CHUK, CILK1, CLIP3, CLIP4,
CLK1, CLK3, CLK4, CLPB, CRLF1, CSNK1A1, CSNK1D, CSNK1E, CSNK2A1, CSNK2A2, CSNK2A3, CTTNBP2, CUL3, DAPK1, DAPK3, DCLK1, DCLK2, DCLK3, DDR2, DGKI, DGKZ, DMPK, DTX4, DYRK1A, DYRK4,
DZANK1, EGFR, EHF, EHMT1, EHMT2, ELK3, ELK4, EP300, EPHA5, ERBB2, ERBB3, ERBB4, ERF, ERG, ERN2, ESPN, ESPNL, ESR1, ETS1, ETS2, ETV1, ETV4, FANK1, FEM1A, FEM1B,
FEM1C, FEV, FHL2, FN1, FYN, GABPA, GABPB1, GABPB2, GATA6, GIT1, GIT2, GLS, GLS2, GPANK1, GRB2, GRK1, GRK2, GRK4, GRK5, GRK6, GSK3A, GSK3B, GUCY2F, HACE1, HECTD1,
HIPK1, HIPK2, HIPK4, HSPA4, HSPA5, HSPA8, IBTK, IGF1R, IKBKB, IKBKE, ILK, INVS, IRAK1, IRAK2, IRAK3, ISL1, ITGA4, JAK1, KALRN, KANK1, KANK2, KANK3, KANK4, KIDINS220, KMT2A,
KRIT1, LATS1, LHX8, LIMD1, LIMK1, LIMS2, LMCD1, LMTK3, LRRK1, LRRK2, LTN1, MAK, MAP2K3, MAP2K5, MAP2K7, MAP3K1, MAP3K13, MAP3K19, MAP3K2, MAP3K4, MAP3K6, MAP3K8, MAP4K1, MAP4K2, MAP4K5,
MAPK1, MAPK10, MAPK11, MAPK13, MAPK14, MAPK15, MAPK3, MAPK4, MAPK6, MAPK7, MAPK8, MAPKAPK3, MARK3, MAST1, MAST3, MAST4, MASTL, MELK, MIB1, MIB2, MICAL3, MID1, MID2, MINK1, MPHOSPH8,
MTPN, MYO16, MYO3A, MYO3B, NDUFA9, NEK10, NEK3, NEK4, NEK5, NEK6, NEK8, NEK9, NFAT5, NFATC3, NFKB1, NFKB2, NFKBIA, NFKBIB, NFKBID, NFKBIE, NFKBIL1, NFKBIZ, NIM1K, NLK, NOTCH1,
NOTCH2, NOTCH3, NOTCH4, NPR2, NRARP, NUAK1, NUAK2, NUDT12, OBI1, OBSCN, OSBPL1A, OSTF1, OTC, OXSR1, PAK1, PAK2, PAK3, PAK4, PAK5, PCGF6, PDGFRB, PDPK1, PDPK2P, PHKG1, PHKG2,
PIK3AP1, PIM1, PIM2, PIM3, PKN2, PKN3, PLA2G6, PLEC, PLK1, PLK2, PLK3, PML, PNCK, POTEA, POTEB, POTEB2, POTEC, POTED, POTEE, POTEF, POTEG, POTEH, POTEI, POTEJ, POTEM,
PPP1CA, PPP1CB, PPP1CC, PPP1R12A, PPP1R12B, PPP1R12C, PPP1R13B, PPP1R13L, PPP1R16A, PPP1R16B, PPP1R27, PPP2CA, PRICKLE1, PRICKLE2, PRKAA1, PRKACA, PRKACB, PRKACG, PRKCA, PRKCB, PRKCD, PRKCE, PRKCH, PRKCI, PRKCQ,
PRKCZ, PRKG1, PRKG2, PRKX, PRKY, PRPF19, PSKH1, PSKH2, PSMC1, PSMD10, PTK6, PXN, Q5SRD3, Q5T2P9, RAB23, RAD23B, RAG1, RAI14, RASGRP4, RB1, RBBP6, RBL1, RBL2, RBPJ, RBX1,
REL, RELA, RELB, RFXANK, RIPK2, RIPK3, RIPK4, RNASEL, RNF10, RNF113B, RNF138, RNF40, RNF5, ROS1, RPL24, RPS3, RPS6KA1, RPS6KA4, RPS6KB1, RPS6KC1, RPS6KL1, RSKR, SBK2, SCYL2, SFN,
SGK1, SGK2, SHANK1, SHANK3, SIK1, SIK3, SKP1, SLF1, SNCAIP, SNRK, SOWAHA, SOWAHB, SOWAHC, SOWAHD, SPIC, SRC, SRPK2, STAT1, STAT3, STK17A, STK17B, STK24, STK25, STK3, STK31,
STK32A, STK32B, STK32C, STK33, STK35, STK36, STK4, STK40, STKLD1, STX2, STYK1, TADA2A, TANC1, TANC2, TBCK, TEX14, TLK2, TNIK, TNKS, TNKS2, TNNI3K, TONSL, TP53, TP53BP2, TP53RK,
TRAF3, TRANK1, TRIM10, TRIM27, TRIM28, TRIM5, TRIM55, TRIM62, TRIM73, TRIO, TRPA1, TRPC1, TRPC4, TRPC5, TRPC6, TRPC7, TRPV1, TRPV2, TRPV3, TRPV4, TRPV5, TRPV6, TSSK1B, TSSK2, TSSK3,
TSSK4, TSSK6, TTBK1, TUBA1A, TUBA1B, TUBA1C, TUBA3C, TUBA3E, TUBA4A, TUBA4B, TUBA8, TUBB, TUBB1, TUBB2A, TUBB2B, TUBB3, TUBB4A, TUBB4B, TUBB6, TUBB8, TUBG1, TUBG2, UACA, UBC, UBD,
USH1G, VAMP7, VARS1, VCAM1, WNK3, WTIP, YWHAB, YWHAE, YWHAG, YWHAH, YWHAQ, YWHAZ, ZDHHC13, ZDHHC17, ZNHIT1
